Set: GOMF_5_3_RNA_EXONUCLEASE_ACTIVITY
Species: Mus musculus
Database: MSigDB 2026.2.Mm, GO molecular function
Description: 5'-3' RNA exonuclease activity
Exact source: GO:0004534

Members (6):
Cpsf3, Dcp2, Pld3, Pld4, Xrn1, Xrn2
